Disease: blepharitis
Species: Mus musculus
Database: Alliance of Genome Resources disease annotations
Description: An eyelid disease that is characterized by often chronic inflammation of the eyelid, generally the part where eyelashes grow.
Identifier: DOID:9423
Synonyms: blepharitides
Parent terms: is a eyelid disease
Evidence codes: IEA electronic annotation

Associated genes (1):
- Il1rn (interleukin 1 receptor antagonist): marker via orthology, IEA based on IL1RN (Hsa)
